Transcription factor: YBX1 (Y-box binding protein 1)
Species: Homo sapiens
Database: DoRothEA, low-confidence levels D and E
Confidence scale: A (highest, curated) to E (lowest, predicted from motifs or co-expression)

Confidence D, negative mode of regulation (13):
- KPNA2 (karyopherin subunit alpha 2)
- CDC20 (cell division cycle 20)
- RBBP8 (RB binding protein 8, endonuclease)
- CCNC (cyclin C)
- MNAT1 (MNAT1 component of CDK activating kinase)
- SUMO1 (small ubiquitin like modifier 1)
- CKS2 (CDC28 protein kinase regulatory subunit 2)
- MMP13 (matrix metallopeptidase 13)
- FAS (Fas cell surface death receptor)
- TYMS (thymidylate synthetase)
- SKP2 (S-phase kinase associated protein 2)
- CCNB1 (cyclin B1)
- ANAPC4 (anaphase promoting complex subunit 4)

Confidence D, positive mode of regulation (17):
ABCB1 AGT AR CDH1 CDKN3 CXCR4 E2F1 EGFR ERBB2 ERBB3 MET MIA MMP2 MYCN RAD9A SLC6A4 TOP2A
